Organism: Drosophila melanogaster
Source: FlyBase phenotype annotations (phenotypic class, or the anatomical structure affected)

Genes whose perturbation gives this phenotype (1):
- Rack1 (Receptor of activated protein kinase C 1): Rack1<1.8> PMID:22562043

Phenotype: glycogen granule
